Organism: Homo sapiens
Source: Human Protein Atlas

Genes (205):
A2M, ABL2, ACER2, ACKR1, ADAM15, ADCY4, ADGRF5, ADGRL4, ADM5, ADRB2, AFAP1L1, AIF1L, ANGPT2, ANO2, ANXA2R, APOL3, ARHGAP17, ARHGAP29, ARHGEF15, ASAP1, AVPR2, BCL6B, BMP6, BMX, CALCRL,
CASP4, CBLB, CBX2, CCDC178, CCL14, CCM2L, CD36, CD59, CD93, CDH5, CFI, CHSY1, CLDN5, CLEC14A, CLSTN3, CPNE8, CSRP2, CTTNBP2NL, CYYR1, DEPP1, DIPK2B, DLL4, ECSCR, EGFL7, ELFN1,
ELMO1, EMCN, EML3, ENG, EPAS1, EPB41L4A, EPHA2, ERG, ERICH1, ESAM, ETS1, F8, FABP4, FAM124B, FAM20A, FAM241A, FAM89A, FES, FGF11, FHL5, FKBP1A, FLI1, FLT1, FLT4, FMO3,
FOXC1, FXYD5, GARRE1, GIMAP1, GIMAP4, GIMAP5, GIMAP7, GIMAP8, GJA4, GPR4, GPRC5B, HAPLN3, HHEX, HIPK2, HLA-E, HYAL1, HYAL2, ICAM2, IFITM1, IFNAR2, IKBIP, IL3RA, INHBB, JAG2, KANK3,
KDR, KIF17, LDB2, LHX6, LMCD1, LMO2, LRRC32, LRRC8C, LY96, MAPK11, MAPK12, MCF2L, MCTP1, MEOX1, MFAP3, MMRN2, MRTFB, MYCT1, MYO1B, NDRG1, NECTIN2, NLRP1, NOD1, NOS3, NOTCH4,
NOVA2, NUAK1, NUDCD1, OSTF1, PALMD, PDE4B, PEAR1, PECAM1, PGS1, PHACTR1, PIK3R3, PITPNC1, PKN3, PLEKHG1, PLVAP, PODXL, PRKCH, PRKD2, PRR29, PRRG1, PTPRB, RAB13, RAMP3, RAPGEF3, RAPGEF4,
RASIP1, RBP7, RCN1, RFTN1, RIPOR3, ROBO4, S1PR1, SCARF1, SEC11A, SEC14L1, SELP, SEMA3F, SEMA3G, SH2D3C, SHANK3, SHE, SLC10A6, SLC43A3, SLC5A4, SLC7A2, SLFN11, SNTG2, SOX17, SOX18, SOX7,
SPAAR, SPHK1, SPNS2, STARD8, STEAP4, STING1, STK10, SWAP70, TAL1, TDRD10, TEK, THSD1, TIE1, TLL1, TM4SF1, TM4SF18, TM6SF1, TMEM255B, TMEM273, TMEM88, TMOD3, TNFRSF1B, TNFRSF8, TNS2, TSPAN7,
USHBP1, VWCE, VWF, WARS1, ZNF366

Gene class: Colon - Endothelial cells (cell type enriched in tissue)
